Organism: Xenopus tropicalis
Source: Xenbase phenotype annotations

Genes whose perturbation gives this phenotype (7):
- crx (cone-rod homeobox): morpholino injection PMID:25005894
- gsc (goosecoid homeobox): morpholino injection PMID:25005894
- kcnh6 (potassium channel, voltage gated eag related subfamily H, member 6): CRISPR PMID:36335122
- lhx1 (LIM homeobox 1): morpholino injection PMID:25005894
- otx2 (orthodenticle homeobox 2): morpholino injection PMID:25005894
- traf1 (TNF receptor associated factor 1): mRNA injection PMID:37043537
- traf7 (TNF receptor associated factor 7): morpholino injection PMID:37043537

Phenotype: abnormal foregut morphology
Any unspecified morphological anomaly of the foregut, such as, for example, abnormal shape or colour.
Identifier: XPO:0101788
Synonyms: abnormal morphology of foregut
